RNF166 (Homo sapiens): relations recorded in MSigDB transcription factor motif sets

RNF166 has its expression controlled by ATF3; CREB1; REPIN1.